CD28 Co-Stimulation R-HSA-389356
Homo sapiens, Enrichr library Reactome 2022

Set type: genes taking part in a curated pathway
Resource: https://reactome.org/download-data

Genes (34):
- RICTOR (RPTOR independent companion of MTOR complex 2)
- LYN (LYN proto-oncogene, Src family tyrosine kinase)
- THEM4 (thioesterase superfamily member 4)
- PIK3R3 (phosphoinositide-3-kinase regulatory subunit 3)
- PRR5 (proline rich 5)
- ARHGEF7 (Rho guanine nucleotide exchange factor 7)
- MLST8 (MTOR associated protein MLST8)
- PIK3R2 (phosphoinositide-3-kinase regulatory subunit 2)
- SRC (SRC proto-oncogene, non-receptor tyrosine kinase)
- GRB2 (growth factor receptor bound protein 2)
- PKN2 (protein kinase N2)
- LCK (LCK proto-oncogene, Src family tyrosine kinase)
- CD28 (CD28 molecule)
- MAPKAP1 (MAPK associated protein 1)
- MAP3K8 (mitogen-activated protein kinase kinase kinase 8)
- RNASE1 (ribonuclease A family member 1, pancreatic)
- TRIB3 (tribbles pseudokinase 3)
- AKT1 (AKT serine/threonine kinase 1)
- FYN (FYN proto-oncogene, Src family tyrosine kinase)
- PIK3R1 (phosphoinositide-3-kinase regulatory subunit 1)
- MTOR (mechanistic target of rapamycin kinase)
- YES1 (YES proto-oncogene 1, Src family tyrosine kinase)
- PDPK1 (3-phosphoinositide dependent protein kinase 1)
- AKT3 (AKT serine/threonine kinase 3)
- PIK3CA (phosphatidylinositol-4,5-bisphosphate 3-kinase catalytic subunit alpha)
- VAV1 (vav guanine nucleotide exchange factor 1)
- CD80 (CD80 molecule)
- CDC42 (cell division cycle 42)
- AKT2 (AKT serine/threonine kinase 2)
- HOXC13 (homeobox C13)
- GRAP2 (GRB2 related adaptor protein 2)
- CD86 (CD86 molecule)
- MAP3K14 (mitogen-activated protein kinase kinase kinase 14)
- PKN1 (protein kinase N1)
